glial cell fate specification
Mus musculus, Gene Ontology annotations

The process in which a cell becomes capable of differentiating autonomously into a glial cell in an environment that is neutral with respect to the developmental pathway. Upon specification, the cell fate can be reversed.

Identifier: GO:0021780
Parent terms: is a cell fate specification; part of glial cell fate commitment
Child terms with annotated genes: oligodendrocyte cell fate specification (5)
Aspect: biological process
Evidence codes: IMP mutant phenotype

Genes annotated directly (3):
- Nfib (nuclear factor I/B): acts upstream of or within, IMP PMID:31128945
- Nfix (nuclear factor I/X): acts upstream of or within, IMP PMID:31128945
- Nfia (nuclear factor I/A): acts upstream of or within, IMP PMID:31128945

Further genes annotated to more specific terms (5):
Olig2, Pax6, Sox6, Nkx2-2, Ascl1
